Pyrophosphate hydrolysis
Rattus norvegicus, Reactome, Enrichment Map gene sets

Identifier: R-RNO-71737.1
Note: members projected from human orthologs

Genes (3):
Lhpp Ppa1 Ppa2
